# positive regulation of synaptic transmission, GABAergic (GO:0032230)

Organism: Mus musculus
Source: miEAA, GO Annotations indirect mature

microRNAs (84):
- mmu-miR-150-5p
- mmu-miR-145a-5p
- mmu-miR-669n
- mmu-miR-302d-3p
- mmu-miR-105
- mmu-miR-376c-3p
- mmu-miR-302b-3p
- mmu-miR-10a-5p
- mmu-miR-466k
- mmu-miR-15a-5p
- mmu-miR-466h-5p
- mmu-miR-466g
- mmu-miR-324-3p
- mmu-miR-1904
- mmu-miR-17-5p
- mmu-miR-712-5p
- mmu-miR-741-3p
- mmu-miR-9-5p
- mmu-miR-466n-5p
- mmu-miR-760-3p
- mmu-miR-493-3p
- mmu-miR-3062-5p
- mmu-miR-592-5p
- mmu-miR-129-5p
- mmu-miR-3098-3p
- mmu-miR-294-3p
- mmu-miR-339-5p
- mmu-miR-146a-3p
- mmu-miR-362-3p
- mmu-miR-149-5p
- mmu-miR-1981-5p
- mmu-miR-302a-3p
- mmu-miR-1971
- mmu-miR-297a-5p
- mmu-miR-181a-5p
- mmu-miR-10b-5p
- mmu-miR-5125
- mmu-miR-185-5p
- mmu-miR-291a-3p
- mmu-miR-882
- mmu-miR-143-3p
- mmu-miR-3089-5p
- mmu-miR-7b-5p
- mmu-miR-466l-3p
- mmu-miR-3094-5p
- mmu-miR-758-3p
- mmu-miR-466p-5p
- mmu-miR-3110-5p
- mmu-miR-466m-5p
- mmu-miR-709
- mmu-miR-665-3p
- mmu-miR-297b-5p
- mmu-miR-3473a
- mmu-let-7b-5p
- mmu-miR-425-5p
- mmu-miR-139-5p
- mmu-miR-297c-5p
- mmu-miR-223-3p
- mmu-miR-136-5p
- mmu-miR-466j
- mmu-miR-1199-5p
- mmu-miR-466i-5p
- mmu-miR-804
- mmu-miR-30e-5p
- mmu-miR-1195
- mmu-miR-295-3p
- mmu-miR-466e-5p
- mmu-miR-1187
- mmu-miR-574-5p
- mmu-miR-466a-5p
- mmu-miR-329-3p
- mmu-miR-298-5p
- mmu-miR-544-3p
- mmu-miR-1192
- mmu-miR-3082-5p
- mmu-miR-706
- mmu-miR-5127
- mmu-miR-340-5p
- mmu-miR-5135
- mmu-miR-495-3p
- mmu-miR-466d-5p
- mmu-miR-669m-5p
- mmu-miR-883a-5p
- mmu-miR-466l-5p
